# Aland island eye disease

Organism: Homo sapiens
Source: Enrichr library Rare Diseases AutoRIF Gene Lists
Set type: genes associated with a disease
Resource: https://amp.pharm.mssm.edu/geneshot/

Genes (12):
- ZNF81 (zinc finger protein 81)
- C7 (complement C7)
- NYX (nyctalopin)
- CAV1 (caveolin 1)
- CACNA1F (calcium voltage-gated channel subunit alpha1 F)
- SYN1 (synapsin I)
- DMD (dystrophin)
- PTER (phosphotriesterase related)
- ZNF41 (zinc finger protein 41)
- SYP (synaptophysin)
- OTC (ornithine transcarbamylase)
- ERG (ETS transcription factor ERG)
